Transcription factor: NR1H4 (nuclear receptor subfamily 1 group H member 4)
Species: Homo sapiens
Database: TransmiR v3, ChIP-seq

Level 1: binding at a predicted promoter (6):
hsa-let-7a-2 hsa-mir-12136 hsa-mir-5187 hsa-mir-125b-1 hsa-mir-100 hsa-mir-10526
